RNA polymerase complex
Sus scrofa, Gene Ontology annotations

Any complex that possesses RNA polymerase activity; generally comprises a catalytic subunit and one or more additional subunits.

Identifier: GO:0030880
Synonyms: multisubunit RNA polymerase
Parent terms: is a transferase complex, transferring phosphorus-containing groups; is a intracellular protein-containing complex
Child terms with annotated genes: DNA-directed RNA polymerase complex (90); RNA-directed RNA polymerase complex (2)
Aspect: cellular component
Evidence codes: IEA electronic annotation

Genes annotated directly: part of, IEA (4):
- TPST1 (tyrosylprotein sulfotransferase 1)
- A0A8W4F9T1
- POLR2D (RNA polymerase II subunit D)
- A0A8W4F929

Further genes annotated to more specific terms (89):
A0A286ZZK3, A0A287ARI6, A0A287B4W4, A0A287BNZ4, A0A287BPL9, A0A8W4FA63, A0A8W4FLZ6, CCNH, CDC73, CDK7, CTR9, ERCC3, F1SBB9, GTF2A1, GTF2A1L, GTF2A2, GTF2B, GTF2E1, GTF2E2, GTF2F1, GTF2F2, GTF2H1, GTF2H2C, GTF2H3, GTF2H4,
GTF2H5, KAT2A, LEO1, LOC100156985, MNAT1, MYZAP, PAF1, PEX2, POLA1, POLA2, POLR1A, POLR1B, POLR1C, POLR1D, POLR1E, POLR1F, POLR1G, POLR1H, POLR2A, POLR2B, POLR2C, POLR2E, POLR2F, POLR2G, POLR2I,
POLR2J, POLR2K, POLR2L, POLR2M, POLR3A, POLR3B, POLR3C, POLR3D, POLR3E, POLR3F, POLR3GL, POLR3K, PRIM1, PRIM2, RTF1, SLC2A12, TADA3, TAF10, TAF11, TAF12, TAF13, TAF2, TAF3, TAF4, TAF4B,
TAF5, TAF5L, TAF6, TAF6L, TAF7, TAF7L, TAF8, TAF9, TAF9B, TCEA1, TERT, TUFT1, TWNK, ZNFX1
